Organism: Xenopus tropicalis
Source: Alliance of Genome Resources disease annotations
Evidence codes: IEA electronic annotation

Associated genes (8):
- ptgs2 (prostaglandin-endoperoxide synthase 2): marker via orthology, IEA based on PTGS2 (Hsa)
- XB22062350 (provisional ortholog of N-acetyltransferase 2): implicated via orthology, IEA based on NAT1 (Hsa)
- LOC100490385 (glutathione S-transferase P 1): marker via orthology, IEA based on GSTP1 (Hsa)
- egfr (epidermal growth factor receptor): marker via orthology, IEA based on EGFR (Hsa)
- ercc1 (excision repair cross-complementation group 1): implicated via orthology, IEA based on ERCC1 (Hsa)
- dsg1 (desmoglein 1): implicated via orthology, IEA based on DSG3 (Hsa)
- LOC101730710 (glutathione S-transferase P 1): marker via orthology, IEA based on GSTP1 (Hsa)
- mmp9.2 (matrix metallopeptidase 9 gene 2): marker via orthology, IEA based on MMP9 (Hsa)

Further genes annotated to more specific terms (40):
ackr3 ada ada.2 cat cat.2 cat.3 cdc73 cdkn1a cttn cxcl12 cxcr4 ecm1 erbb2 erbb3 erbb4 ercc5 ercc6 foxl2 gdap1 gpx1 gstm1 kmt2c map2k4 matr3 mlh1
mmp2 msh2 plcg1 ptger2 rela slc29a3 slc5a7 socs1 traf6 tubb4a ubr5 vegfa vegfb xdh xrcc1

Disease: laryngeal disease
Pathological processes involving any part of the LARYNX which coordinates many functions such as voice production, breathing, swallowing, and coughing.
Identifier: DOID:786
Synonyms: laryngeal diseases; larynx disease; larynx diseases
Parent terms: is a Otorhinolaryngologic Diseases; is a upper respiratory tract disease
Child terms with annotated genes: amyotrophic lateral sclerosis type 21 (1); Vocal Cord Paralysis (2); Laryngeal Neoplasms (36); Voice Disorders (3)
